GO0060048 cardiac muscle contraction
Rattus norvegicus, miEAA, miRWalk GO mature

microRNAs (5):
rno-miR-1-3p, rno-miR-21-5p, rno-miR-293-5p, rno-miR-29c-3p, rno-miR-338-3p
